Dipyridamole
Homo sapiens, Harmonizome dataset HMDB Metabolites of Enzymes

A pyrimidopyrimidine that is 2,2',2'',2'''-(pyrimido[5,4-d]pyrimidine-2,6-diyldinitrilo)tetraethanol substituted by piperidin-1-yl groups at positions 4 and 8 respectively. A vasodilator agent, it inhibits the formation of blood clots. (Chemical Entities of Biological Interest Ontology, CHEBI_4653)

Link: http://www.hmdb.ca/metabolites/HMDB15110
Set type: metabolite
Association: protein-metabolite associations by manual literature curation
Measurement: association by literature curation

Genes (7):
ABCB1, ABCC4, ABCC5, ADA, PDE10A, PDE4A, PDE5A
